microRNA set: lateral wall of outer hair cell (GO:0120249)
Species: Mus musculus
Database: miEAA, GO Annotations indirect mature

microRNAs (2):
mmu-miR-186-5p mmu-miR-694
